Organism: Homo sapiens
Source: Enrichr library Rummagene signatures
Set type: gene sets mined from supplementary tables of open-access papers
Resource: https://rummagene.com/

Labelled down (92):
- F12 (coagulation factor XII)
- F2RL1 (F2R like trypsin receptor 1)
- FGF10 (fibroblast growth factor 10)
- H2AC4 (H2A clustered histone 4)
- H2AC8 (H2A clustered histone 8)
- HNRNPR (heterogeneous nuclear ribonucleoprotein R)
- KDM6A (lysine demethylase 6A)
- LANCL2 (LanC like glutathione S-transferase 2)
- LEFTY1 (left-right determination factor 1)
- LTF (lactotransferrin)
- MAP2K3 (mitogen-activated protein kinase kinase 3)
- MED1 (mediator complex subunit 1)
- MED12 (mediator complex subunit 12)
- MET (MET proto-oncogene, receptor tyrosine kinase)
- MKKS (MKKS centrosomal shuttling protein)
- MNAT1 (MNAT1 component of CDK activating kinase)
- MTA1 (metastasis associated 1)
- MYBL2 (MYB proto-oncogene like 2)
- NEDD4L (NEDD4 like E3 ubiquitin protein ligase)
- NFE2L3 (NFE2 like bZIP transcription factor 3)
- NFKB2 (nuclear factor kappa B subunit 2)
- NKX6-1 (NK6 homeobox 1)
- NOS1 (nitric oxide synthase 1)
- NPNT (nephronectin)
- ONECUT1 (one cut homeobox 1)
- OTUD7B (OTU deubiquitinase 7B)
- P2RY1 (purinergic receptor P2Y1)
- PATZ1 (POZ/BTB and AT hook containing zinc finger 1)
- PDPK1 (3-phosphoinositide dependent protein kinase 1)
- PDPK2P (3-phosphoinositide dependent protein kinase 2, pseudogene)
- PKIG (cAMP-dependent protein kinase inhibitor gamma)
- PLA2G10 (phospholipase A2 group X)
- PLA2G1B (phospholipase A2 group IB)
- PRCC (proline rich mitotic checkpoint control factor)
- PRKD2 (protein kinase D2)
- PRKDC (protein kinase, DNA-activated, catalytic subunit)
- PROX1 (prospero homeobox 1)
- PTK2B (protein tyrosine kinase 2 beta)
- PTPN22 (protein tyrosine phosphatase non-receptor type 22)
- RAF1 (Raf-1 proto-oncogene, serine/threonine kinase)
- RBM14 (RNA binding motif protein 14)
- RBM14-RBM4 (RBM14-RBM4 readthrough)
- RBPJ (recombination signal binding protein for immunoglobulin kappa J region)
- RBX1 (ring-box 1)
- RGS2 (regulator of G protein signaling 2)
- RUVBL2 (RuvB like AAA ATPase 2)
- S1PR1 (sphingosine-1-phosphate receptor 1)
- SAMHD1 (SAM and HD domain containing deoxynucleoside triphosphate triphosphohydrolase 1)
- SATB1 (SATB homeobox 1)
- SAV1 (salvador family WW domain containing protein 1)
- SCYL1 (SCY1 like pseudokinase 1)
- SFPQ (splicing factor proline and glutamine rich)
- SIRT7 (sirtuin 7)
- SIX3 (SIX homeobox 3)
- SLC9A1 (solute carrier family 9 member A1)
- SMAD6 (SMAD family member 6)
- SMARCA2 (SWI/SNF related BAF chromatin remodeling complex subunit ATPase 2)
- SMARCB1 (SWI/SNF related BAF chromatin remodeling complex subunit B1)
- SMO (smoothened, frizzled class receptor)
- SMYD3 (SET and MYND domain containing 3)
- SNRPA (small nuclear ribonucleoprotein polypeptide A)
- SOX8 (SRY-box transcription factor 8)
- SRCAP (Snf2 related CREBBP activator protein)
- SRPK1 (SRSF protein kinase 1)
- SSB (small RNA binding exonuclease protection factor La)
- STAT1 (signal transducer and activator of transcription 1)
- STRAP (serine/threonine kinase receptor associated protein)
- TARBP2 (TARBP2 subunit of RISC loading complex)
- TFAM (transcription factor A, mitochondrial)
- TFPT (TCF3 fusion partner)
- TICAM1 (TIR domain containing adaptor molecule 1)
- TIPARP (TCDD inducible poly(ADP-ribose) polymerase)
- TNFRSF1B (TNF receptor superfamily member 1B)
- TNFSF13 (TNF superfamily member 13)
- TOB2 (transducer of ERBB2, 2)
- TOP1 (DNA topoisomerase I)
- TRADD (TNFRSF1A associated via death domain)
- TRIB2 (tribbles pseudokinase 2)
- TRIM38 (tripartite motif containing 38)
- TRIM8 (tripartite motif containing 8)
- USP16 (ubiquitin specific peptidase 16)
- XRCC6 (X-ray repair cross complementing 6)
- YAP1 (Yes1 associated transcriptional regulator)
- ZFHX3 (zinc finger homeobox 3)
- ZFP36 (ZFP36 zinc finger CCCH-type)
- ZNF107 (zinc finger protein 107)
- ZNF205 (zinc finger protein 205)
- ZNF208 (zinc finger protein 208)
- ZNF362 (zinc finger protein 362)
- ZNF729 (zinc finger protein 729)
- ZNF91 (zinc finger protein 91)
- ZNF99 (zinc finger protein 99)

Gene list: PMC6547541-13059 2019 1713 MOESM2 ESM.xlsx-PageRank DN-Unnamed 53
Study: PMC6547541
